Parkes Weber syndrome
Homo sapiens, Orphanet rare diseases and associated genes

A rare congenital complex vascular malformation syndrome characterized by overgrowth of a limb (most commonly a leg) involving bones and soft tissue, in association with capillary malformations usually in the form of port-wine stains and multiple arteriovenous fistulas with high-flow arteriovenous shunting. The latter can also lead to other severe complications including abnormal bleeding and heart failure. Lymphatic malformations may also be present.

Identifier: ORPHA:90307
Parent terms: is a Overgrowth syndrome; is a Multifocal fast-flow vascular malformation; is a Syndromic fast-flow vascular malformation; is a Syndromic low resistance capillary malformation; is a Genetic skin vascular disorder; is a Congenital vascular bone syndrome; is a Genetic complex vascular malformation with associated anomalies; is a Skin vascular disease; is a Fast-flow vascular malformation

Associated genes (1):
- RASA1 (RAS p21 protein activator 1): disease-causing germline mutation(s), PMID:18446851 PMID:21348050
